Muscarinic acetylcholine receptor M1 (CHRM1)
Therapeutic Target Database, successful target

Gene: CHRM1
Synonyms: M1 receptor
Class: GPCR rhodopsin
Function: Primary transducing effect is Pi turnover. The muscarinic acetylcholine receptor mediates various cellular responses, including inhibition of adenylate cyclase, breakdown of phosphoinositides and modulation of potassium channels through the action of G proteins.

Drugs by highest clinical status
Approved: Fesoterodine fumarate (modulator); Cycrimine (binder); Dicyclomine (antagonist); Biperiden (antagonist); Oxyphenonium (antagonist); Benztropine (antagonist); Glycopyrrolate (antagonist); Metixene (modulator); Diphemanil Methylsulfate (modulator); Pirenzepine (antagonist); Propantheline (antagonist); Trihexyphenidyl (antagonist); Clidinium (antagonist); SMT-D002 (agonist); ACECLIDINE (inhibitor)
Phase 3: Nebracetam (agonist); Darotropium + 642444 (agonist)
Phase 2: Xanomeline tartrate (agonist); (S)-oxybutynin (antagonist); N-DESMETHYLCLOZAPINE (modulator); SR-46559A (agonist); NGX-267 (agonist); FP-1097 (antagonist)
Phase 1: Thiopilocarpine (agonist); WST-057 (antagonist); MCD-386 (agonist); Arecoline (inhibitor); TAK-071 (modulator); AZD-6088 (agonist); AC-262271 (agonist); B7-2/GM-CSF (agonist); ANAVEX 2-73 (agonist); ANAVEX 3-71
Discontinued in Preregistration: Telenzepine (modulator)
Discontinued in Phase 2: Darotropium (agonist); Talsaclidine fumarate (agonist); YM-796 (modulator); Rispenzepine (antagonist); Declopramide (modulator)
Discontinued in Phase 1/2: PD-151832 (agonist)
Discontinued in Phase 1: Sabcomeline (agonist); SDZ-210-086 (agonist); TAZOMELINE (agonist); ITAMELINE (agonist)
Terminated: AC-260584 (agonist); WAY-132983 (agonist); HIMBACINE (inhibitor); Alvameline (modulator)
Investigative: LY-593039 (agonist); Bo(15)PZ (inhibitor); hexocyclium (modulator); RR(17)PZ (inhibitor); BQCA (agonist); DAU-6202 (modulator); AF150(S) (agonist); AMINOBENZTROPINE (inhibitor); 2-(4-Diethylamino-but-2-ynyl)-isoindole-1,3-dione (inhibitor); DAU-5750 (modulator); CARAMIPEN (inhibitor); DAU-5884 (modulator); 1,1-diphenyl-2-(3-tropanyl)ethanol (inhibitor); R-dimethindene (inhibitor); Propionic acid 8-aza-bicyclo[3.2.1]oct-6-yl ester (inhibitor); 3alpha-(bis-chloro-phenylmethoxy)tropane (inhibitor); Difluorobenztropine (inhibitor); Cremastrine (inhibitor); Acetic acid 8-aza-bicyclo[3.2.1]oct-6-yl ester (inhibitor); GNF-PF-5618 (inhibitor); 1-Methyl-1-(4-pyrrolidin-1-yl-but-2-ynyl)-urea (inhibitor); 1'-Benzyl-3-phenyl-[3,4']bipiperidinyl-2,6-dione (inhibitor); 2,8-Dimethyl-1-oxa-8-aza-spiro[4.5]decan-3-one (inhibitor); FM1-10 (inhibitor); 3-Methyl-7-pyrrolidin-1-yl-hept-5-yn-2-one (inhibitor); 3-(3-benzylamino)-piperidin-2-one (inhibitor); BRL-55473 (inhibitor); 6-Dimethylamino-2-methyl-hex-4-ynal oxime (inhibitor); FM1-43 (inhibitor); 7-Pyrrolidin-1-yl-hept-5-yn-2-one (inhibitor); N-(4-Dimethylamino-but-2-ynyl)-N-methyl-acetamide (inhibitor); Benzoic acid 8-aza-bicyclo[3.2.1]oct-6-yl ester (inhibitor); SULFOARECOLINE (inhibitor); 3-Tetrazol-2-yl-1-aza-bicyclo[2.2.2]octane (inhibitor); 7-Dimethylamino-3-methyl-hept-5-yn-2-one (inhibitor); N-methoxyquinuclidine-3-carboximidoyl chloride (inhibitor); 7-Dimethylamino-hept-5-yn-2-one (inhibitor); 2-Methyl-6-pyrrolidin-1-yl-hex-4-ynal oxime (inhibitor); N-methoxyquinuclidine-3-carboximidoyl fluoride (inhibitor); FLUMEZAPINE (inhibitor); ISOLOXAPINE (inhibitor); A-987306 (inhibitor); ISOCLOZAPINE (inhibitor); 4-(4-butylpiperidin-1-yl)-1-o-tolylbutan-1-one (inhibitor)
